# ovarian carcinoma

Organism: Homo sapiens
Source: Harmonizome dataset DISEASES Text-mining Gene-Disease Association Evidence Scores
Set type: disease
Association: gene-disease associations from automated text-mining of biomedical literature
Measurement: association by text-mining

Tumors or cancer of the OVARY. These neoplasms can be benign or malignant. They are classified according to the tissue of origin, such as the surface EPITHELIUM, the stromal endocrine cells, and the totipotent GERM CELLS. (Experimental Factor Ontology, EFO_0001075)

Genes (715):
TP53, BRCA1, ERBB2, BRCA2, FOLR1, WFDC2, CDH1, FOLR2, KRT7, MMP2, ESR1, PGR, KRT20, MUC16, EGFR, VEGFA, TOP1, MSLN, ARID1A, NBPF10, CLDN3, CD86, CHAD, IL2, BIRC5,
WT1, AKT1, BCL2L1, PIP5KL1, ABCB1, PIP5K1C, HRAS, PIP5K1A, KRAS, PIK3CA, MUC1, DAB2, KLK10, BAX, MMP9, CD44, BST1, L1CAM, PTGS2, DPH2, F2, CASP3, ONECUT3, IGHV3-30, NRAS,
PCNA, PIP5K1B, PTEN, EDNRA, RSF1, SPA17, MSH6, SPON1, CDKN1A, PAX8, MSH2, TNFSF10, CDKN2A, CTNNB1, TRIM42, DPH1, CLDN4, HNF1B, PLAU, CDH2, ESR2, FN1, CALB2, RNASEK, CDX2,
MLH1, REEP5, PPP2R1A, EDN1, ALPP, ALPG, MVP, HIF1A, MFGE8, ALPL, TERT, GSC, MTOR, KLK6, GNRHR, FGF2, TCEAL2, FOXP3, PTGER4, SCGB1C1, CXCL8, CD4, SLC46A1, TIMP2, CCND1,
CLDN7, ZNF217, SEBOX, PPP4R3A, AFP, MMP14, IP6K2, SRC, SMUG1, TMPRSS3, HSP90AA1, EPCAM, ILK, CATSPERZ, POLD2, MED7, MCRIP2, ABCC2, ABCC3, KLK4, ZNF77, ANXA4, SPOCK2, EIF3A, DIRAS3,
CLEC3B, EPHA2, ZEB1, CHMP4C, ABCC1, HBA1, BECN1, SLC2A1, CD34, TXNL1, TGFB1, THBS1, CD24, ASTL, SCGB2A1, XIAP, MFAP5, MTA1, KLK11, TMEM259, MTSS1, SCGB1D2, HBA2, CD247, HPSE,
MMP7, HSPA14, PLG, CSF2, ERBB3, KLK1, SAT1, ADAM7, ST14, MDM2, CTSD, KLK8, HSPA9, TSPO, NACC1, ALB, FASLG, AMHR2, HEXA, SAR1B, HMGA2, BCL2, SALL2, PARP1, AURKB,
LAPTM4B, TWNK, ANXA5, DEFB129, LGALS1, PAEP, LACTB2, TNF, ANPEP, CSH1, SKP2, COL4A5, COL16A1, NOM1, TRIM36, CD40, TGFB2, BMI1, ABCA9, PTHLH, HLA-C, AARSD1, GSTA4, CSH2, ABCC4,
NME2, VEGFC, IFNA1, AMBP, UNC45A, OSGIN2, PTRH2, GSTA1, GBGT1, EIF5A2, SPIN1, GNRH1, ABCA10, BTG3, ABCA6, SGO1, STAT3, AR, SMARCA5, BRD7, PMS2, RRAS2, DACH1, MET, ERBB4,
FLT1, JUN, GSTP1, KDR, CASP8, POU6F1, CRABP1, CTSB, GSTA3, BUB1B, DICER1, GSTA2, CTBP2, BSG, TSPAN9, PTGS1, FUT4, EZH2, GNPDA1, ATG9A, LIMS2, XCL2, TRMT1, CDK12, ABCG2,
ZDHHC2, MIR100, KRT72, BTNL9, COLCA1, CSK, RNF125, FUT2, IGKV3-20, IGF2BP1, ITIH4, NCAM1, CDK2, SCARA3, CASP9, RAB34, PDGFRB, MIRLET7B, CILK1, NME1-NME2, PHF13, HMGA1, VEGFD, CCNB1, RBMS1,
WT1-AS, MAP3K20, TTF1, USP44, FST, DPP4, CHMP2A, BCAS4, SOHLH2, ERCC1, CD274, MUC2, HLA-A, SAA4, PLXDC1, LIMS3, PAK1, ZNF91, FOLR3, DKK1, IL6, CTNNBL1, SLC31A2, CLDN6, PARP3,
HGFAC, SLC31A1, PROK1, AGO1, CNN3, HLA-DQB2, CDH6, SERPINB11, KLK14, EIF2AK3, GPX3, SFRP1, HORMAD1, PDGFRL, AHRR, HP, MSH3, LOXL3, HPR, CD80, SERPINB5, TOP3A, ZEB2, AREG, OPCML,
VASH2, DNTT, BHLHE23, HLA-B, EIF4EBP1, LHX9, NUDCD1, TOP2A, ELAVL1, GNB1L, ILF3, FSCN1, TYMS, NLRP4, FAP, MAP2K4, SGPP1, GSTK1, C1D, FOS, ZNF675, ARPC1A, FOXJ1, DUSP5, NANOG,
CDKN1B, SNCG, ULBP1, CLU, CD58, PTN, FSHR, CAV1, AURKA, FUT9, CD28, ENG, FGFBP2, NBPF8, IMPDH2, RPL8, IGF2, SLC60A2, NTM, TPD52, LMX1A, EPHB4, CXCL12, IL10, FGF16,
ATP7A, CDK1, MYBL2, CDK4, PPP1CA, HLA-DOA, SPP1, SERPINA4, BCAM, SCGB2A2, CDC23, SHROOM2, EIF5A, ANGPT1, TF, ABCA5, STMN3, IGFBP3, NOTCH3, IMPDH1, IGF1R, CSAG3, PTK2, CSAG2, NFIA,
STS, UBE4A, PROM1, TLE3, HSD17B12, MAP4, DLC1, CAMK2N2, MAD1L1, CSN1S1, ZG16B, EDA2R, MIR346, ZNF331, ARHGDIB, MAP3K4, ZMYND10, DNMT3A, FTH1, MKI67, ATP1B2, RGS5, MTDH, NFIB, MRPS7,
S100A1, TK1, MX1, ZNF143, SMARCA4, HAS3, CALM3, CCNE1, CALM2, ANKRD6, ATOX1, CDCA8, NKTR, ABCA8, LRG1, CALM1, IFI16, DESI2, LOXL4, SEMA3E, GSK3B, SIGLEC9, SC5D, ETV4, HLA-G,
RASIP1, GPR4, FOXD2, SLPI, TIMP3, MIB1, IRAG1, SNX1, PTPRM, GEMIN6, AP1AR, USP2, CD47, GPER1, SMAD4, COL18A1, RPS18P12, RPS18, TRAC, IFI6, AHR, TICAM2, OR2AG1, LGALS3, WDR77,
SPINK1, TCIM, BRMS1, THBS2, AKT2, MTHFS, MIR187, KLK5, BRMS1L, HTR3A, PALB2, PTPA, RASSF1, MYC, FTL, IDI1, LALBA, NR5A1, CCL25, HIPK3, TACC2, NES, YBX1, TEAD4, SFN,
TMEM185A, SUPT20H, ETS1, MUC5B, CD9, TIPE2, MN1, FETUB, NAP1L1, SOX2, IFITM1, SFRP5, SMAD2, IQGAP1, MIR22, FASN, CLDN15, RBBP7, SHC2, SHBG, TNS4, CEACAM6, CLEC4A, LCK, PTH,
CYP1B1, ANGPT2, TAP1, KRT4, RGS17, XCL1, PSME1, AGR3, ZIC4, SIGLEC7, TSG101, CDK20, CEACAM5, RGS10, MCL1, CHST4, RPS6KB1, PIP, UQCRFS1, GMFB, PLA2G12A, CSTA, TNFRSF10B, NKX2-1, MGAT5,
CAPG, SP3, SSBP2, LOXL2, IL1B, PNPT1, WDR62, IPO7, IL3, SOD2, ARAP2, RAD51C, FCGBP, SSBP1, EN1, NDUFS1, RAD51, UPK3A, NOTCH4, COPS5, FRAT1, TUBA1B, DNAJC15, NFIC, C1orf167,
NFIX, BNIP2, PANX2, KLRK1, F8, AQP1, HSPD1, CD163, HBEGF, PPP1R3A, KLK7, CHGA, NFE2L2, ABCF2, IRAG2, SORT1, OMA1, MIR148B, SOSTDC1, USP14, LGALS7, AMY1C, AMY1A, AMY1B, LGALS7B,
HTRA3, LONP1, MYEF2, CACNA1B, HTRA2, JUP, CYP19A1, MAPK1, TAGLN, SLC45A3, PLXND1, HTRA1, NEU4, CBX7, POLE, PPP2R1B, EMP2, EPHB1, NEU3, ETV5, NEU2, IL6ST, HHAT, GAST, IFI30,
CAND2, ITGA3, SMAD3, IGFBP7, PDGFA, HOXA10, TFPI2, IFNAR2, TSPY1, ENO2, TSPY3, TSPY10, MAGEA4, GPC3, MGP, VIL1, SYP, FRZB, THY1, KCNMA1, KLKB1, H2AX, AMACR, SACS, MUC21,
ALPI, RGPD3, CXCL14, PIK3CG, CDH13, KRT10, CRP, CALCR, GSS, GSTM2, SDC3, PZP, ANKRD1, GNRH2, TCF21, PITX2, SART1, RPS6, TRPC4, VASH1, ICAM3, TP53AIP1, RANBP2, PRSS8, IRF9,
B3GAT1, CACNA1A, BID, EWSR1, PEG3, ATP2B1, LTBP3, KRT5, THBD, RUNX1, GPC1, CALCA, GKN2, LYZ, LTBP2, MCAM, ABO, PPP1R15A, MNX1, IVL, ACTA2, ST6GAL1, BAD, LIFR, TRPC3,
RAB8A, IGFBP1, KRT18, MRI1, GRIA2, SNAI1, IFNAR1, GNB1, TRPC1, ASPH, NME1, JMJD6, INSL3, ACP3, PDPN
